Theileriasis
Homo sapiens, Enrichr library Jensen DISEASES

Set type: genes associated with a disease
Resource: http://diseases.jensenlab.org/

Genes (13):
- APOBEC3F (apolipoprotein B mRNA editing enzyme catalytic subunit 3F)
- FARSA (phenylalanyl-tRNA synthetase subunit alpha)
- RPS12 (ribosomal protein S12)
- RPS8 (ribosomal protein S8)
- MAFB (MAF bZIP transcription factor B)
- NKTR (natural killer cell triggering receptor)
- LINS1 (lines homolog 1)
- SPAG1 (sperm associated antigen 1)
- TLR10 (toll like receptor 10)
- PARVA (parvin alpha)
- 18S
- MAP4K4 (mitogen-activated protein kinase kinase kinase kinase 4)
- PKIG (cAMP-dependent protein kinase inhibitor gamma)
